# spermary

Organism: Homo sapiens
Source: Harmonizome dataset TISSUES Text-mining Tissue Protein Expression Evidence Scores
Set type: tissue
Association: protein-tissue associations from automated text-mining of biomedical literature
Measurement: association by text-mining

An organ or a gland in which male gametes are formed, especially in invertebrate animals. (BRENDA Tissue and Enzyme Source Ontology, BTO_0002407)

Genes (22):
CDK2AP2 THBS3 PRDX4 AHCY MSTN HPGDS PTPA PYGB PYGL PYGM PPP6C PPP5C PPP3CC PPP2CB PPEF1 PPP1CB PPP3CB PPP1CC PPP3CA PPP4C PPP1CA PPP2CA
